Organism: Homo sapiens
Source: Enrichr library huMAP
Set type: proteins that physically interact with the named protein or belong to its complex
Resource: http://proteincomplexes.org/

Genes (114):
- RPL22L1 (ribosomal protein L22 like 1)
- RPL3L (ribosomal protein L3 like)
- H1-1 (H1.1 linker histone, cluster member)
- RPL23A (ribosomal protein L23a)
- HSP90AB1 (heat shock protein 90 alpha family class B member 1)
- RPL14 (ribosomal protein L14)
- RPS8 (ribosomal protein S8)
- NUCLEOLIN (nucleolin multifunctional protein)
- SLC25A6 (solute carrier family 25 member 6)
- RPLP2 (ribosomal protein lateral stalk subunit P2)
- RPL6 (ribosomal protein L6)
- TUFM (Tu translation elongation factor, mitochondrial)
- IGF2BP1 (insulin like growth factor 2 mRNA binding protein 1)
- FBL (fibrillarin rRNA 2'-O-methyltransferase)
- RPS26 (ribosomal protein S26)
- HADHA (hydroxyacyl-CoA dehydrogenase trifunctional multienzyme complex subunit alpha)
- SLC25A5 (solute carrier family 25 member 5)
- SRP14 (signal recognition particle 14)
- H1-4 (H1.4 linker histone, cluster member)
- NOP10 (NOP10 ribonucleoprotein)
- BTF3 (basic transcription factor 3)
- RPS25 (ribosomal protein S25)
- RPL35A (ribosomal protein L35a)
- RPS19 (ribosomal protein S19)
- TSR1 (TSR1 ribosome maturation factor)
- MTHFD1 (methylenetetrahydrofolate dehydrogenase, cyclohydrolase and formyltetrahydrofolate synthetase 1)
- RPS3 (ribosomal protein S3)
- RPS27 (ribosomal protein S27)
- RPS11 (ribosomal protein S11)
- CALR (calreticulin)
- RPS12 (ribosomal protein S12)
- RPL26 (ribosomal protein L26)
- RPL15 (ribosomal protein L15)
- RRBP1 (ribosome binding protein 1)
- RPS6 (ribosomal protein S6)
- H1-2 (H1.2 linker histone, cluster member)
- RPL30 (ribosomal protein L30)
- RPS17 (ribosomal protein S17)
- NAP1L1 (nucleosome assembly protein 1 like 1)
- FAU (FAU ubiquitin like and ribosomal protein S30 fusion)
- YBX1 (Y-box binding protein 1)
- RPS27A (ribosomal protein S27a)
- RPL31 (ribosomal protein L31)
- RRP15 (ribosomal RNA processing 15 homolog)
- G3BP1 (G3BP stress granule assembly factor 1)
- RPL10A (ribosomal protein L10a)
- RPLP0 (ribosomal protein lateral stalk subunit P0)
- HNRNPU (heterogeneous nuclear ribonucleoprotein U)
- RPS5 (ribosomal protein S5)
- RPL39 (ribosomal protein L39)
- RPL26L1 (ribosomal protein L26 like 1)
- DIMT1 (DIM1 rRNA methyltransferase and ribosome maturation factor)
- RPL12 (ribosomal protein L12)
- RPL8 (ribosomal protein L8)
- RACK1 (receptor for activated C kinase 1)
- RPL21 (ribosomal protein L21)
- RPL4 (ribosomal protein L4)
- RPS15A (ribosomal protein S15a)
- CANX (calnexin)
- RPL9 (ribosomal protein L9)
- RPL11 (ribosomal protein L11)
- RPL36 (ribosomal protein L36)
- EIF3B (eukaryotic translation initiation factor 3 subunit B)
- H1-3 (H1.3 linker histone, cluster member)
- EEF1G (eukaryotic translation elongation factor 1 gamma)
- EEF2 (eukaryotic translation elongation factor 2)
- RPL13 (ribosomal protein L13)
- DDX47 (DEAD-box helicase 47)
- RPL37A (ribosomal protein L37a)
- RPSA (ribosomal protein SA)
- RPL7 (ribosomal protein L7)
- NAT10 (N-acetyltransferase 10)
- RPL3 (ribosomal protein L3)
- RPS15 (ribosomal protein S15)
- EEF1A1 (eukaryotic translation elongation factor 1 alpha 1)
- PES1 (pescadillo ribosomal biogenesis factor 1)
- ATP5F1A (ATP synthase F1 subunit alpha)
- ZNF622 (zinc finger protein 622)
- EBNA1BP2 (EBNA1 binding protein 2)
- RPS23 (ribosomal protein S23)
- NOLC1 (nucleolar and coiled-body phosphoprotein 1)
- SSB (small RNA binding exonuclease protection factor La)
- SLC25A4 (solute carrier family 25 member 4)
- RPL27A (ribosomal protein L27a)
- RPS7 (ribosomal protein S7)
- NOP58 (NOP58 ribonucleoprotein)
- RPL18A (ribosomal protein L18a)
- EIF2S1 (eukaryotic translation initiation factor 2 subunit alpha)
- RPL24 (ribosomal protein L24)
- RPS9 (ribosomal protein S9)
- RPL23 (ribosomal protein L23)
- NSUN2 (NOP2/Sun RNA methyltransferase 2)
- RPL35 (ribosomal protein L35)
- PABPC1 (poly(A) binding protein cytoplasmic 1)
- RPL22 (ribosomal protein L22)
- SND1 (staphylococcal nuclease and tudor domain containing 1)
- SUPT16H (SPT16 homolog, facilitates chromatin remodeling subunit)
- RPL7A (ribosomal protein L7a)
- RPS14 (ribosomal protein S14)
- RPL27 (ribosomal protein L27)
- RPS4X (ribosomal protein S4 X-linked)
- RPS20 (ribosomal protein S20)
- RPS13 (ribosomal protein S13)
- RPL10 (ribosomal protein L10)
- RPL18 (ribosomal protein L18)
- RPL34 (ribosomal protein L34)
- G3BP2 (G3BP stress granule assembly factor 2)
- ATP5F1C (ATP synthase F1 subunit gamma)
- EIF1AX (eukaryotic translation initiation factor 1A X-linked)
- NPM1 (nucleophosmin 1)
- RPL36AL (ribosomal protein L36a like)
- RPS3A (ribosomal protein S3A)
- H1-5 (H1.5 linker histone, cluster member)
- RPS18 (ribosomal protein S18)

Gene set: RPS16
